GO term: L-serine biosynthetic process
Species: Escherichia coli K-12
Database: Gene Ontology annotations
Description: The chemical reactions and pathways resulting in the formation of L-serine.
Identifier: GO:0006564
Synonyms: L-serine anabolism; L-serine biosynthesis; L-serine formation; L-serine synthesis
Parent terms: is a L-serine metabolic process; is a serine family amino acid biosynthetic process; is a proteinogenic amino acid biosynthetic process
Aspect: biological process
Evidence codes: IBA biological aspect of ancestor; IDA direct assay; IEA electronic annotation; IGI genetic interaction; IMP mutant phenotype

Genes annotated directly (5):
- glyA (serine hydroxymethyltransferase): acts upstream of or within, IGI with serA PMID:3108237
- serA (phosphoglycerate dehydrogenase): acts upstream of or within, IMP PMID:17012394 | involved in, IEA
- serB (phosphoserine phosphatase): acts upstream of or within, IDA PMID:14086727 | involved in, IMP PMID:17012394; IEA; IBA
- serC (phosphoserine/phosphohydroxythreonine aminotransferase): involved in, IMP PMID:4570768; IEA; IBA
- tdh (threonine dehydrogenase): acts upstream of or within, IGI with serA PMID:3108237; IGI with serB PMID:3108237; IGI with serC PMID:3108237
